Organism: Homo sapiens
Source: Enrichr library ARCHS4 Tissues
Set type: genes most highly and specifically expressed in a cell line or tissue across uniformly processed public RNA-seq samples
Resource: http://amp.pharm.mssm.edu/archs4

Genes (2314):
A2M, A4GALT, A4GNT, AADAC, AADACL3, ABCA10, ABCA3, ABCA4, ABCA6, ABCA8, ABCA9, ABCB11, ABCC6, ABCC6P1, ABCC6P2, ABCD2, ABHD14B, ABHD15, ABHD4, ABI3BP, ABLIM2, ABLIM3, ABTB1, ACACB, ACAD11,
ACADL, ACADS, ACBD4, ACCS, ACE, ACER2, ACKR1, ACKR3, ACKR4, ACO1, ACOT1, ACOT2, ACOT4, ACOT6, ACOX2, ACP5, ACR, ACSF2, ACSL1, ACSM4, ACSM5, ACSM5P1, ACSS2, ACSS3, ACTRT3,
ACVR1C, ACVRL1, ADAM12, ADAM15, ADAM22, ADAM33, ADAMTS10, ADAMTS12, ADAMTS15, ADAMTS18, ADAMTS2, ADAMTS5, ADAMTS7, ADAMTS9, ADAMTSL1, ADAMTSL4, ADCY4, ADCY5, ADCY6, ADCYAP1R1, ADGRA2, ADGRB2, ADGRF5, ADGRL2, ADGRL4,
ADH1A, ADH1B, ADH1C, ADHFE1, ADIPOQ, ADIPOR2, ADIRF, ADM, ADM5, ADORA1, ADORA2BP1, ADPRH, ADRA1B, ADRA1D, ADRA2A, ADRA2B, ADRA2C, ADRB1, ADRB2, AEBP1, AFAP1L1, AFAP1L2, AGAP10P, AGPAT2, AGTR1,
AHNAK, AHNAK2, AIF1L, AIFM2, AK8, AKAP1, AKR1C1, AKR1C2, AKR1C3, AKR1C5P, AKR1C8, AKR1E2, ALAD, ALDH1A2, ALDH1A3, ALDH1L1, ALDH2, ALDH3A1, ALDH3A2, ALDH4A1, ALDOC, ALOX15P2, ALPL, ALS2CL, ALX4,
AMOT, AMOTL2, ANG, ANGPT1, ANGPT4, ANGPTL1, ANGPTL2, ANGPTL4, ANGPTL5, ANGPTL8, ANKRD20A17P, ANKRD20A4P, ANKRD29, ANKRD30A, ANKRD35, ANKRD53, ANKRD65, ANO1, ANO2, ANO3, ANO6, ANOS1, ANTXR1, ANXA1, ANXA3,
ANXA6, AOC2, AOC3, AOC4P, AOX1, APBB1IP, APBB2, APCDD1, APLN, APLNR, APOB, APOC1, APOD, APOE, APOL3, APOL5, APOLD1, AQP1, AQP7, AQP7P1, AQP7P2, AQP7P4, ARAP3, ARHGAP10, ARHGAP20,
ARHGAP23, ARHGAP24, ARHGAP29, ARHGAP31, ARHGAP42, ARHGAP6, ARHGEF15, ARHGEF16, ARHGEF17, ARHGEF25, ARHGEF28, ARHGEF37, ARHGEF40, ARHGEF6, ARMS2, ART5, ASCL4, ASPG, ASPH, ASPN, ASPNAT, ASPRV1, ASS1, ATN1, ATOH8,
ATP10A, ATP1A2, ATP23, ATP5PBP5, ATP6V1B1, ATP8B4, ATP9A, AURKC, AVPI1, AVPR1A, AVPR2, AZGP1, AZGP1P1, B3GALT4, B4GALT2, BAG3, BAHCC1, BAIAP2L2, BAK1P1, BANK1, BBOX1, BCAM, BCAR1, BCL2, BCL2L10,
BCL2L12P1, BCL2L2, BCL6, BCL6B, BCL9L, BDKRB2, BET1P1, BFSP1, BGN, BHLHE22, BHLHE41, BHMT2, BIRC7, BMP2, BMP4, BMP5, BMP6, BMPER, BMS1P10, BMS1P11, BMS1P13, BMS1P3, BMX, BNIP3P4, BOC,
BOK, BOLA1, BPIFB2, BPIFB4, BST2, BTBD16, BTBD6, BTC, BTD, BTNL9, C1DP5, C1GALT1C1L, C1QA, C1QB, C1QC, C1QTNF1, C1QTNF5, C1QTNF7, C1QTNF9, C1QTNF9B, C1R, C1S, C2CD2, C2CD4B, C2CD4C,
C3, C3AR1, C6, C7, CA3, CA4, CA8, CAB39L, CABLES1, CACHD1, CACNA2D1, CACNA2D4, CADM2, CADM3, CALB2, CALCR, CALCRL, CALHM2, CALML6, CAMK1, CAP2, CAPN11, CAPN6, CARD10, CARD18,
CASKIN2, CASP12, CASQ2, CASTOR1, CAT, CATSPERT, CAV1, CAV2, CAVIN1, CAVIN2, CAVIN3, CBLN1, CBLN3, CBR3, CBX7, CCDC102A, CCDC106, CCDC107, CCDC116, CCDC121, CCDC146, CCDC178, CCDC188, CCDC3, CCDC61,
CCDC68, CCDC69, CCDC80, CCDC85A, CCDC89, CCDC92, CCER2, CCL13, CCL14, CCL15-CCL14, CCL17, CCL18, CCL19, CCL24, CCL27, CCL8, CCM2L, CCN3, CCN5, CCNB3, CCND1, CCNP, CCRL2, CD14, CD151,
CD163L1, CD1C, CD1E, CD248, CD300LB, CD300LG, CD34, CD36, CD81, CD93, CD99L2, CDC42BPB, CDC42EP1, CDC42EP2, CDC42EP4, CDC42EP5, CDH20, CDH23, CDH24, CDH5, CDK15, CDK3, CDKN1C, CDKN2B, CDKN2C,
CDNF, CDO1, CDR2L, CDRT4, CEACAMP1, CEACAMP5, CEBPA, CEBPB, CEBPD, CELF6, CEMP1, CENPB, CEP170B, CES1, CES1P1, CES1P2, CETN4P, CETP, CFB, CFD, CFH, CFI, CHADL, CHCHD10, CHIT1,
CHL1, CHRD, CHRDL1, CHST1, CHST3, CHST7, CHSY3, CIB2, CIDEA, CIDEC, CILP, CIMAP1B, CIMAP1C, CIMAP1D, CIMIP2B, CITED4, CKMT2, CLCA2, CLCNKA, CLCNKB, CLDN2, CLDN23, CLDN5, CLDND2, CLEC10A,
CLEC14A, CLEC1A, CLEC2L, CLEC3B, CLEC4G, CLEC4GP1, CLIC5, CLIC6, CLMP, CLSTN2, CLU, CLUH, CMA1, CMKLR1, CMTM8, CNFN, CNN2P3, CNN2P8, CNOT12, CNR1, CNRIP1, CNTFR, CNTN3, CNTN6, CNTNAP3P2,
COBLL1, COL12A1, COL14A1, COL15A1, COL16A1, COL18A1, COL1A1, COL1A2, COL25A1, COL3A1, COL4A1, COL4A2, COL5A1, COL5A2, COL5A3, COL6A1, COL6A2, COL6A3, COL6A6, COL8A2, COLEC11, COPRS, COPZ2, CORO2B, CORO6,
COX4I2, COX7A1, COXFA4L2, CPA1, CPA2, CPA3, CPB1, CPED1, CPLX1, CPM, CPNE2, CPO, CPTP, CPXM1, CPXM2, CPZ, CRABP2, CRACDL, CRACR2B, CRAT, CRELD1, CRHBP, CRHR2, CRIM1, CRIP1,
CRIP2, CRTAP, CRY2, CRYAB, CRYBB1, CRYBB3, CRYBG3, CRYGN, CSF1, CSF1R, CSMD1, CSN1S1, CSPG4, CSPG4P13, CSTA, CTBP2P7, CTDSP1, CTF1, CTHRC1, CTIF, CTNNBIP1, CTSF, CTSG, CTSK, CTSO,
CTSZ, CUEDC1, CX3CL1, CXCL10, CXCL11, CXCL12, CXCL14, CXCL9, CYB5A, CYB5R3, CYBRD1, CYCSP10, CYCSP34, CYGB, CYMP, CYP11A1, CYP19A1, CYP26B1, CYP27A1, CYP2A6, CYP2A7, CYP2F2P, CYP2G1P, CYP2T1P, CYP2T3P,
CYP39A1, CYP4B1, CYP4F12, CYP4F24P, CYP4F25P, CYP4F29P, CYP4F32P, CYP4F60P, CYP4X1, CYP4Z1, CYP4Z2P, CYP7A1, CYP7B1, CYS1, CYTH3, CYYR1, DAAM2, DAB2, DAB2IP, DACT2, DBX2, DCAF12L2, DCHS1, DCLK1, DCLK3,
DCN, DCST1, DCST2, DCSTAMP, DCT, DDAH2, DDIT4L, DDO, DDR2, DEFB1, DEFB109D, DEFB124, DEFB132, DGAT1, DGAT2, DHDDS, DHH, DHRS11, DHRS12, DHRS3, DHRS4L1, DHX58, DIO3, DIP2C, DIPK1A,
DIPK1B, DIRC1, DIRC3, DIXDC1, DKK2, DKK4, DLC1, DLL1, DLL4, DLX3, DLX4, DLX5, DMGDH, DMPK, DMRT2, DMRT3, DMRTA1, DMTN, DNASE1L3, DNASE2B, DNM1P31, DNM1P34, DOC2B, DOCK11, DOCK6,
DOCK9, DPAGT1, DPRX, DPT, DRD1, DSG2, DSG4, DTX1, DTX4, DUSP14, DUSP15, DUSP4, DUTP6, DUX4L27, DVL1, DYNLRB2, DYSF, DZIP1L, EBF1, EBF2, EBF3, ECE1, ECHDC3, ECM1, ECM2,
ECSCR, EDA, EDN1, EDNRA, EDNRB, EEPD1, EFCC1, EFEMP1, EFEMP2, EFHD1, EFNA1, EFNB1, EFNB2, EFS, EGFL6, EGFL7, EGFLAM, EGFR, EHD2, EIF4E3, ELANE, ELAPOR2, ELMOD3, ELN, ELOVL3,
EMCN, EMILIN1, EML3, EMP1, EN1, ENDOU, ENG, ENGASE, ENKD1, ENPEP, ENPP2, ENPP3, ENPP4, ENTPD3, ENTREP1, EPAS1, EPB41L1, EPB41L2, EPB41L4B, EPB42, EPDR1, EPHA2, EPHA3, EPHX1, EPS8,
ERG, ERICH2, ERICH4, ERLEC1P1, ERMAP, ESAM, ESPNL, ESR1, ETV2, EVA1B, EVA1C, EVPLL, EXOC3L1, EYA2, F10, F13A1, F8, F8A1, F8A3, FABP4, FABP5P7, FADS3, FAH, FAM107A, FAM13A,
FAM13C, FAM149A, FAM156B, FAM162B, FAM167B, FAM171A1, FAM171A2, FAM180B, FAM187B2P, FAM20C, FAM228A, FAM229A, FAM43A, FAM43B, FAM47E-STBD1, FAM50B, FAM53A, FAM89A, FAM90A11, FASN, FAT1, FAT2, FAT4, FATE1, FAXDC2,
FBLN1, FBLN2, FBLN5, FBN1, FBP1, FBXL7, FBXL9P, FBXO17, FBXO39, FBXW10B, FBXW11P1, FCGBP, FCGR2B, FCGR2C, FCGRT, FCN2, FCN3, FERMT2, FFAR3, FFAR4, FGD5, FGF1, FGF10, FGF16, FGF18,
FGF2, FGF7, FGFBP2, FGFRL1, FHL1, FHL5, FIBIN, FIGNL2, FILIP1L, FKBP9, FLT1, FLT4, FMO1, FMO2, FMO3, FMO4, FMOD, FNDC1, FNDC4, FOLR2, FOXC1, FOXD4L5, FOXI2, FOXN4, FOXO1,
FOXO4, FOXS1, FPR3, FREM1, FRMD1, FRMD3, FRZB, FSTL1, FSTL3, FXYD1, FZD4, FZD8, FZD9, G0S2, GABARAPL1, GABRE, GALNT13, GALNT15, GALNT18, GAPDHP16, GARIN1A, GAS1, GAS2L1, GAS2L2, GAS6,
GASK1A, GASK1B, GBE1, GCOM1, GCSHP5, GDF10, GDF5, GDPD3, GDPD5, GEM, GFPT2, GFRA1, GFRA2, GFRA3, GGT5, GGTA1P, GHR, GIMAP1, GIMAP1-GIMAP5, GIMAP4, GIMAP5, GIMAP6, GIMAP7, GIMAP8, GIPC1,
GIPC2, GIPC3, GJA4, GJA5, GJC2, GJC3, GJD3, GKN1, GLDN, GLI4, GLIS1, GLIS2, GLP2R, GLRB, GLT8D2, GLTPD2, GLUD2, GLYAT, GNA14, GNAI1, GNAZ, GNG11, GNG12, GNRH1, GOLGA6L5P,
GOLGA8H, GOLGA8M, GOLGA8S, GPAM, GPAT2, GPBAR1, GPC1, GPC3, GPC4, GPC6, GPD1, GPD1L, GPER1, GPIHBP1, GPNMB, GPR146, GPR153, GPR17, GPR34, GPR4, GPR42, GPR88, GPRC5B, GPT2, GPX1P1,
GPX3, GPX4, GRAP, GRAPL, GRB14, GRID1, GSC, GSN, GSTM5, GSTT2B, GTF2A1L, GTF2IP14, GUCA1B, GUCY1A2, GUCY2EP, GXYLT1P4, GXYLT1P6, GYG2, GYPC, GYPE, GYS2, H2AJ, HABP4, HADH, HAND2,
HBA1, HBA2, HBB, HBZ, HCAR2, HCAR3, HCG22, HCG4P3, HCRTR1, HCRTR2, HDAC11, HDC, HEBP2, HECTD3, HEPN1, HES4, HEY1, HEYL, HIBADH, HIC1, HID1, HIGD1AP11, HIGD1B, HINT2, HK2,
HK3, HLF, HMCN1, HMCN2, HMGB3P10, HMGB3P3, HMGN2P15, HNMT, HNRNPA1P66, HNRNPKP5, HNRNPLP2, HOOK2, HORMAD2, HOXA1, HOXA10, HOXA11, HOXA13, HOXA2, HOXA3, HOXA4, HOXA5, HOXA6, HOXA7, HOXA9, HOXB2,
HOXB3, HOXB4, HOXB5, HOXB6, HOXB7, HOXB8, HOXC10, HOXC11, HOXC12, HOXC13, HOXC4, HOXC5, HOXC6, HOXC8, HOXC9, HOXD1, HOXD3, HOXD4, HOXD8, HOXD9, HPD, HPGDS, HPSE2, HR, HRAS,
HRC, HRCT1, HSD11B1, HSD17B13, HSD17B1P1, HSD17B3, HSD3B7, HSD3BP5, HSDL2, HSF4, HSFX1, HSFX2, HSPA12A, HSPA12B, HSPA7, HSPB2, HSPB6, HSPB7, HSPB8, HSPG2, HTR2B, HTRA1, HTRA3, HYAL1, HYAL2,
HYI, ID1, ID4, IDUA, IFI27, IFITM4P, IGF1, IGF2, IGFBP3, IGFBP4, IGFBP5, IGFBP6, IGFBP7, IGFN1, IGIP, IGSF10, IL11RA, IL15RA, IL17RE, IL1R1, IL25, IL33, IL34, IL3RA, IMPDH1,
IMPG1, INAFM1, INF2, INHA, INHBB, INO80B-WBP1, INPP5K, INSRR, INTS6P1, IQSEC2, IQSEC3, IRAG1, IRF8, IRS1, IRX1, IRX3, IRX5, IRX6, ISCA1P4, ISLR, ISM1, ISOC2, ISY1-RAB43, ITGA1, ITGA7,
ITGA9, ITGB1BP1, ITGB4, ITGB5, ITIH5, ITM2A, ITPK1, ITPKC, ITSN1, IZUMO4, JAG2, JAKMIP3, JAM2, JCAD, JDP2, JOSD2, JPH2, KANK1, KANK2, KANK3, KANK4, KAZALD1, KCNA2, KCNA4, KCNAB1,
KCND2, KCNE2, KCNE5, KCNIP2, KCNIP3, KCNJ8, KCNK15, KCNK7, KCNQ4, KCNS3, KCNU1, KCTD12, KDELR3, KDR, KERA, KIAA0040, KIAA1217, KIF17, KIF1C, KIF25, KIF26A, KIF7, KIFC2, KIRREL1, KITLG,
KL, KLB, KLF11, KLF14, KLF15, KLF2, KLF9, KLHDC7A, KLHDC8B, KLHDC9, KLHL10, KLHL22, KLHL25, KLHL29, KLHL30, KLHL31, KLRF1, KRABD1, KRT14, KRT16, KRT16P6, KRT223P, KRT27, KRT5, KRT77,
KRT79, KRTAP5-10, KRTAP5-9, LAMA2, LAMA3, LAMA4, LAMA5, LAMB1, LAMB2, LAMB3, LAMC1, LARP6, LBP, LCAT, LCN10, LCN1P1, LCN6, LDB2, LDHD, LDLRAD2, LEFTY2, LEP, LEPR, LFNG, LGALS1,
LGALS12, LGALS3, LGALS3BP, LGI2, LGI4, LGR4, LHCGR, LHFPL6, LHX6, LIFR, LILRB5, LIMA1, LIMCH1, LIMS2, LIPE, LIPJ, LMCD1, LMNA, LMOD1, LMX1A, LNX1, LOX, LOXHD1, LOXL1, LOXL2,
LOXL4, LPAR6, LPL, LRCOL1, LRFN4, LRIG1, LRIG3, LRIT3, LRP1, LRP1B, LRP3, LRP5, LRRC10B, LRRC32, LRRC66, LRRC75B, LRRC77P, LRRIQ3, LRRN4CL, LTBP2, LTBP4, LTC4S, LTF, LTO1P1, LUM,
LURAP1L, LUZP6, LVRN, LY6D, LY6K, LYNX1, LYRM9, LYVE1, LZTR1, LZTS2, M1AP, MAB21L1, MACROD1, MADCAM1, MAFB, MAFIP, MAFK, MAGOH2P, MAL2, MAMDC2, MAOA, MAOB, MAP1LC3A, MAP3K6, MAPK10,
MAPK11, MAPRE3, MARCHF2, MARCO, MARK1, MARK2P9, MARVELD1, MAS1L, MATN2, MATN3, MATN4, MBD2, MCAM, MCF2L, MCFD2P1, MDFI, MDFIC, ME1, ME3, MEDAG, MEGF6, MEIS3P1, MEIS3P2, MEOX1, MEOX2,
MESP1, MESP2, MEST, METRNL, METTL27, MFAP4, MFAP5, MFGE8, MFRP, MGAT3, MGLL, MGMT, MGP, MGST1, MID2, MIR1199, MITF, MKRN6P, MKX, MLF2, MLXIPL, MMD, MME, MMEL1, MMP14,
MMP15, MMP17, MMP19, MMP2, MMP23A, MMP27, MMP28, MMP9, MMRN2, MOB2, MOB3C, MOCS1, MOGAT1, MOGAT2, MPEG1, MPP3, MPZ, MRAP, MRAS, MRC1, MRC2, MRGPRF, MRGPRX2, MROH2A, MRPL15P1,
MRPL35P2, MS4A14, MS4A4A, MS4A6A, MS4A6E, MSC, MSRB2, MSRB3, MST1P2, MST1R, MSTN, MT-ATP8, MT-ND1, MT-ND2, MT-ND3, MT-ND6, MT1A, MT1DP, MT1L, MT1M, MT1X, MTARC1, MTARC2, MTATP6P16, MTCO1P3,
MTCO2P16, MTCYBP21, MTMR9LP, MTND5P1, MTND6P21, MTSS2, MTURN, MTUS1, MUC3A, MUSTN1, MXD4, MXRA5, MXRA5Y, MXRA7, MXRA8, MYCT1, MYEOV, MYH1, MYH14, MYH2, MYL3, MYL9, MYO15B, MYO16, MYO1C,
MYO1H, MYO7A, MYO7B, MYOC, MYOF, MYOM1, MYRFL, MYRIP, MYZAP, N4BP3, NAALAD2, NAGLU, NATD1, NBEAP3, NBL1, NDN, NDNF, NDRG1, NDRG2, NDST1, NDUFAF4P3, NECAB3, NEK11, NEK7, NES,
NEURL1B, NFATC4, NFIX, NFKBIL1, NGFR, NHERF2, NHERF4, NHLRC1, NHLRC4, NID1, NID2, NINJ2, NIPSNAP3B, NKAPL, NLRX1, NMNAT2, NMNAT3, NMUR1, NMUR2, NNAT, NNMT, NOC2LP1, NOD1, NOL3, NOS3,
NOSTRIN, NOTCH1, NOTCH3, NOTCH4, NOXA1, NPDC1, NPEPL1, NPM1P13, NPR1, NPR2, NPR3, NPY1R, NPY4R, NPY4R2, NPY5R, NQO1, NR1D1, NR1H3, NR2F2, NR2F6, NRARP, NRBP2, NRG2, NRN1, NRN1L,
NRP1, NTM, NTRK2, NUAK1, NUDT18, NUDT7, NUDT8, NUP210P3, NUPR1, NWD2, NXF3, NXF5, NXNL1, NXPH3, NXPH4, NYAP1, NYNRIN, OAF, OFD1P6Y, OGN, OLFM2, OLFML1, OLFML2A, OLFML2B, OLFML3,
OMD, OPLAH, OPN4, OR11H7, OR1E1, OR1L8, OR2A20P, OR2C1, OR2S1P, OR51E1, OR5AK4P, OR5BA1P, OR5K2, OR7E102P, OR7E13P, OR7E14P, OR7E28P, OR7E2P, OR8T1P, ORMDL3, OSBPL5, OSCP1, OSGIN1, OSGIN2, OSR1,
OSR2, OXT, P2RX6, P2RX6P, P2RY12, P2RY14, PABPC4L, PABPC5, PACSIN3, PAICSP1, PALD1, PALM, PALM2AKAP2, PALMD, PAMR1, PARD3B, PARM1, PARP10, PARP3, PARVA, PC, PCBP4, PCDH1, PCDH12, PCDH18,
PCDH19, PCDHA13, PCDHA3, PCDHA7, PCDHB10, PCDHB12, PCDHB14, PCDHB15, PCDHB18P, PCDHB3, PCDHB4, PCDHB5, PCDHB6, PCDHB7, PCDHB8, PCDHGA12, PCDHGA2, PCDHGA3, PCDHGA4, PCDHGA9, PCDHGB5, PCDHGB7, PCDHGC3, PCK1, PCOLCE,
PCOLCE2, PCYOX1, PCYT2, PDCD1LG2, PDE1A, PDE1B, PDE2A, PDE3B, PDE4A, PDE8B, PDGFB, PDGFD, PDGFRA, PDGFRB, PDGFRL, PDIA2, PDK2, PDK4, PDZD2, PDZRN3, PEAR1, PECAM1, PECR, PELI3, PEMT,
PENK, PER1, PER3, PEX10, PEX11A, PEX11G, PEX19, PEX5, PFKFB1, PFKFB3, PFN4, PGA4, PGA5, PGAM2, PGM1, PGM5, PGM5P4, PGR, PGRMC2, PHETA2, PHLDA3, PHLDB1, PHLDB2, PHYH, PHYHIP,
PI16, PID1, PIEZO1, PIGZ, PJVK, PKD1L1, PKD1P1, PKDCC, PKMP3, PKN3, PKP1, PLA1A, PLA2G2A, PLA2G4A, PLA2G5, PLA2G6, PLAAT1, PLAAT3, PLAAT5, PLAC9, PLAU, PLBD1, PLCD1, PLEKHA4, PLEKHA8P1,
PLEKHF1, PLEKHG1, PLEKHG5, PLEKHG6, PLEKHO2, PLIN1, PLIN4, PLIN5, PLN, PLOD2, PLPP1, PLPP3, PLPP7, PLPPR4, PLS3, PLSCR4, PLTP, PLVAP, PLXNA4, PLXNB3, PLXND1, PM20D1, PMEPA1, PMP22, PNMA6A,
PNMA8B, PNPLA2, PNPLA7, PODN, PODXL, POLR2D, POM121L9P, POMC, POPDC2, POSTN, POU2AF3, PPARG, PPIAP14, PPIC, PPL, PPP1R12C, PPP1R14A, PPP1R16B, PPP1R1A, PPP1R1B, PPP1R36, PPP2R1B, PPP2R5A, PRADC1, PRCD,
PRELID2P1, PRELP, PREX2, PRG4, PRICKLE2, PRIMA1, PRKACA, PRKAR2B, PRKCD, PRL, PROK1, PROKR1, PROS1, PRPH2, PRR25, PRR5, PRRG1, PRRT4, PRRX1, PRRX2, PRSS30P, PRSS35, PRSS36, PRSS50, PRX,
PRXL2A, PSAT1P3, PSCA, PTCHD3, PTCHD3P1, PTCHD3P3, PTGDR, PTGER3, PTGES, PTGES3P2, PTGFR, PTH1R, PTP4A2P1, PTP4A3, PTPN21, PTPRB, PTPRF, PTPRM, PTPRQ, PTPRS, PTPRU, PVALEF, PWWP2B, PWWP3B, PXDC1,
PXDN, PYGL, PYROXD2, PZP, PZP2P, RAB20, RAB3IL1, RAB41, RAB6B, RAB7B, RAET1G, RAG1, RAI2, RAMP2, RAMP3, RANBP3L, RANP4, RAPGEF3, RAPGEF5, RARG, RARRES1, RARRES2, RASA3, RASD1, RASGRF2,
RASIP1, RASL11A, RASL12, RASSF10, RASSF4, RBMXP4, RBP7, RBPMS, RBPMS2, RCAN2, RCN3, RDH5, REEP6, REM1, RERG, RERGL, RET, RETSAT, RFNG, RFPL4B, RFTN1, RFX8, RGCC, RGL1, RGL3,
RGN, RGS11, RGS22, RGS5, RGS6, RHBDF1, RHOB, RHOBTB1, RHOD, RHOJ, RHOQ, RHOQP1, RHOQP3, RHOXF1, RILP, RIPPLY1, RMDN3, RNASE1, RNASE13, RNASE4, RNASE7, RNF126P1, RNF150, RNF180, RNF186,
RNF208, RNPEPL1, ROBO3, ROBO4, ROM1, RPH3AL, RPL23AP25, RPL23AP49, RPL7P28, RPL9P29, RPLP1P6, RPS17P1, RPS6KA2, RPSAP70, RRAS, RSPO1, RSPO3, RTL8B, RTL9, RTN4RL1, RUSC2, RXRA, RXRG, S100A1, S100A13,
S100A16, S100A3, S100B, S1PR1, SAA1, SAA2, SAA2-SAA4, SAA4, SASH1, SBK3, SCARA3, SCARA5, SCARB1, SCARF1, SCARF2, SCD, SCDP1, SCN4A, SCN4B, SCNN1B, SCNN1D, SCRN2, SCTR, SCUBE2, SDC2,
SDK1, SEC16B, SEL1L2, SELE, SELENBP1, SELENOM, SELENOP, SELP, SEMA3B, SEMA3C, SEMA3F, SEMA3G, SEMA6C, SEPHS1P6, SEPTIN10, SEPTIN10P1, SEPTIN4, SERPINA5, SERPINF1, SERPING1, SERPINH1, SERTAD4, SESTD1, SFRP1, SFRP2,
SFRP4, SGCD, SGCE, SGCG, SGK2, SH2D3C, SH3BGR, SH3BGRL2, SH3BP5, SH3D19, SH3GL1P3, SH3RF3, SHANK3, SHBG, SHC2, SHISA3, SHISA4, SHISA6, SHMT1, SHOX2, SHROOM4, SIGLEC1, SIGLEC16, SIK2, SIM1,
SIRPA, SIRT4, SIX1, SIX2, SIX5, SKI, SLAMF8, SLAMF9, SLC10A6, SLC12A4, SLC15A3, SLC15A5, SLC16A11, SLC16A14, SLC16A2, SLC16A8, SLC19A3, SLC1A1, SLC1A3, SLC1A7, SLC22A12, SLC22A3, SLC24A3, SLC25A1, SLC25A10,
SLC25A18, SLC25A20, SLC25A27, SLC26A10P, SLC26A7, SLC27A3, SLC29A1, SLC29A4, SLC2A4RG, SLC31A2, SLC35C1, SLC38A10, SLC45A1, SLC46A3, SLC47A1P1, SLC49A3, SLC5A4, SLC66A1LP, SLC66A3, SLC67A1-AS, SLC6A2, SLC6A8, SLC7A10, SLC7A4, SLC9A9,
SLCO1C1, SLCO2A1, SLCO6A1, SLIT3, SMAD6, SMIM10, SMIM10L2B, SMIM3, SMO, SMOC1, SMOC2, SMTN, SNAI2, SNCG, SNED1, SNN, SNTA1, SNTG2, SNX18P12, SNX18P2, SNX18P26, SNX21, SNX33, SOD3, SORBS1,
SORBS3, SOX17, SOX18, SOX7, SP5, SP7, SP9, SPA17P1, SPAAR, SPAG11B, SPAG17, SPARC, SPARCL1, SPATA18, SPATA20, SPATA22, SPATA31F3, SPATA9, SPDYE17, SPESP1, SPMIP6, SPNS2, SPON1, SPON2, SPR,
SPRY1, SPRY4, SPSB1, SPTBN4, SPX, SREBF1, SRPX, SRPX2, SSC4D, SSC5D, SSH3, SSPN, SSR4P1, ST3GAL3, ST6GALNAC2, ST6GALNAC6, STAB1, STAC, STARD13, STAT5A, STBD1, STEAP1, STEAP3, STEAP4, STK32A,
STON1, STON1-GTF2A1L, STOX1, STPG3, STS, STX11, SUCNR1, SULT1A2, SULT1A4, SVEP1, SYBU, SYCE1, SYCE1L, SYDE1, SYN2, SYNE3, SYNM, SYNPO, SYNPO2, SYPL2, SYTL4, TACR1, TAF9P3, TAGLN, TAL1,
TAMALIN, TAOK2, TATDN2P3, TBC1D16, TBC1D2B, TBC1D9, TBKBP1, TBX15, TBX18, TBX2, TBX3, TBX5, TCEA3, TCF15, TCF7L1, TCIM, TCN2, TCP11, TDRD10, TDRD5, TEAD1, TEAD2, TEAD3, TECTB, TEF,
TEK, TEKT3, TEKT4, TEKT4P2, TENM3, TENM4, TESK1, TEX26, TF, TFE3, TFPI2, TGFB1I1, TGFB3, TGFBR2, TGFBR3, TGM1, THA1P, THAP8, THBD, THBS2, THBS4, THEM5, THEM6, THNSL2, THPO,
THRA, THRB, THRSP, THSD1, THSD7B, THY1, TICAM2, TIE1, TIMP2, TIMP3, TIMP4, TINAGL1, TJP2, TK2, TLCD4, TLE1, TLE2, TLE6, TLL1, TLN2, TLR4, TM4SF1, TM4SF18, TM4SF19-DYNLT2B, TM7SF2,
TMCO4, TMED10P2, TMEM100, TMEM120A, TMEM129, TMEM132C, TMEM139, TMEM140, TMEM150C, TMEM178A, TMEM187, TMEM200B, TMEM204, TMEM221, TMEM240, TMEM252, TMEM253, TMEM255B, TMEM37, TMEM47, TMEM52, TMEM54, TMEM74B, TMEM88, TMIE,
TMPRSS5, TMSB4XP6, TMSB4XP8, TMT1A, TMTC1, TNFRSF14, TNFRSF21, TNFRSF4, TNFRSF8, TNFSF10, TNFSF12, TNFSF12-TNFSF13, TNIP1, TNMD, TNN, TNNC2, TNNI3K, TNNT3, TNS1, TNS2, TNXA, TNXB, TOMM20L, TP53I13, TP53TG3D,
TPPP, TPPP3, TPRG1, TPSAB1, TPSB2, TPSD1, TPTE2, TRABD2B, TRARG1, TRBV26OR9-2, TRDC, TRDN, TREM2, TRHDE, TRIL, TRIM47, TRIM50, TRIM60P17, TRIM74, TRIM8, TRIP10, TRIP6, TRMT61A, TRPA1, TRPC2,
TRPC6, TSHR, TSHZ2, TSKS, TSKU, TSLP, TSPAN12, TSPAN15, TSPAN18, TSPAN4, TSPAN7, TSPAN8, TSPAN9, TST, TTC36, TTLL10, TUBA8, TUBB6, TUBG2, TUSC1, TWIST1, TWIST2, TXNRD3, TYMP, TYROBP,
TYSND1, UBE2Q2P16, UBL4B, UBQLNL, UBTD1, UBTFL5, UBTFL6, UFSP1, URAD, URAHP, USP18, VASN, VAX2, VCAM1, VEGFB, VEGFC, VEGFD, VIP, VIPR1, VIT, VKORC1L1, VLDLR, VMO1, VN1R20P, VPS37D,
VSIG2, VSIG4, VSTM4, VSTM5, VWA1, VWF, VWFP1, WASF3, WBP1LP2, WDR86, WEE2, WFIKKN2, WFS1, WNT11, WNT2, WNT6, XG, XPNPEP2, XRCC6P1, YAP1, YBX2, YPEL2, ZBED3, ZBTB45P2, ZBTB46,
ZBTB47, ZBTB7B, ZBTB7C, ZC2HC1B, ZCCHC24, ZDHHC1, ZDHHC8, ZFP2, ZFP92, ZFYVE9, ZKSCAN8P1, ZMYND12, ZMYND15, ZNF204P, ZNF205, ZNF219, ZNF300P1, ZNF311, ZNF358, ZNF366, ZNF385A, ZNF391, ZNF423, ZNF436, ZNF444P1,
ZNF503, ZNF524, ZNF541, ZNF575, ZNF658B, ZNF676, ZNF703, ZNF704, ZNF705G, ZNF727, ZNF768, ZNF833P, ZNF865, ZP1

Gene set: SUBCUTANEOUS ADIPOSE TISSUE
